congenital nonspherocytic hemolytic anemia 1
Xenopus laevis, Alliance of Genome Resources disease annotations

A congenital nonspherocytic hemolytic anemia that has material basis in mutation in the G6PD gene on chromosome Xq28, and is the most common genetic form of chronic and drug-, food-, or infection-induced hemolytic anemia.

Identifier: DOID:0051003
Synonyms: CNSHA1; congenital nonspherocytic hemolytic anemia-1
Parent terms: is a X-linked monogenic disease; is a congenital nonspherocytic hemolytic anemia
Evidence codes: IEA electronic annotation

Associated genes (2):
- g6pd.L (glucose-6-phosphate dehydrogenase L homeolog): implicated via orthology, IEA based on G6PD (Hsa)
- g6pd.S (glucose-6-phosphate dehydrogenase S homeolog): implicated via orthology, IEA based on G6PD (Hsa)
